Organism: Homo sapiens
Source: DisGeNET, all sources
Class: Neoplastic Process

Score 0.1 to 0.3 (1):
MYC

Score below 0.1, mostly text-mined (46):
IGH, MS4A1, CD38, SDC1, KRT20, PRDM1, MME, ALK, ASS1, BCL2, BCL6, TNFRSF8, CDKN2A, CTNNB1, MTOR, HSPB1, HSPB2, IL2, IL4, IL6, IL10, IL13, IRF4, KIT, SMAD3,
NCAM1, NOTCH1, PRDX1, PAX5, ABCB1, PTPRC, RAG2, TRBV20OR9-2, VDR, HSPB3, TBC1D9, SMUG1, IL17C, CD274, FOXP3, CD320, RTEL1, PWWP3A, EBF3, ZC3H12D, H3P10

Disease: Plasmablastic lymphoma
UMLS: C3472614
